succinate transmembrane transporter activity (GO:0015141)
Mus musculus, miEAA, GO Annotations indirect mature

microRNAs (9):
mmu-miR-3073a-3p, mmu-miR-30a-5p, mmu-miR-30b-5p, mmu-miR-30c-5p, mmu-miR-30d-5p, mmu-miR-30e-5p, mmu-miR-362-5p, mmu-miR-384-5p, mmu-miR-654-3p
